syncytial blastoderm mitotic cell cycle (GO:0035186)
Drosophila melanogaster, FlyEnrichr library GO Biological Process 2018

Set type: genes annotated to a Gene Ontology biological process

Genes (17):
- Asx (Additional sex combs)
- Cks30A (Cyclin-dependent kinase subunit 30A)
- CycA (Cyclin A)
- CycB (Cyclin B)
- CycB3 (Cyclin B3)
- E(z) (Enhancer of zeste)
- larp (La related protein)
- Pc (Polycomb)
- ph-d (polyhomeotic distal)
- ph-p (polyhomeotic proximal)
- Psc (Posterior sex combs)
- SAK (Sak kinase)
- Sas-4 (Spindle assembly abnormal 4)
- shi (shibire)
- Sumo (Small ubiquitin like modifier)
- toc (toucan)
- Trl (Trithorax-like)
